arsenate reductase activity
Escherichia coli K-12, Gene Ontology annotations

Catalysis of the reaction: arsenite + A + H2O = arsenate + AH2 + H+.

Identifier: GO:0030611
Synonyms: arsenate reductase (donor) activity
Parent terms: is a oxidoreductase activity, acting on phosphorus or arsenic in donors
Aspect: molecular function
Evidence codes: IDA direct assay

Genes annotated directly (1):
- gstB (glutathione S-transferase GstB): enables, IDA PMID:25517993
